germ cell proliferation
Caenorhabditis elegans, Gene Ontology annotations

The multiplication or reproduction of germ cells, reproductive cells in multicellular organisms, resulting in the expansion of a cell population.

Identifier: GO:0036093
Parent terms: is a cell population proliferation; part of gamete generation
Aspect: biological process
Evidence codes: IGI genetic interaction; IMP mutant phenotype

Genes annotated directly (14):
- atg-16.2 (Autophagic-related protein 16.2): involved in, IMP PMID:28285998
- atg-18 (Autophagy-related protein 18): involved in, IMP PMID:28285998
- bec-1 (Beclin homolog): involved in, IMP PMID:28285998
- inx-14 (Innexin-14): acts upstream of or within positive effect, IMP PMID:25195067
- inx-21 (Innexin): acts upstream of or within positive effect, IGI with inx-22 PMID:25195067
- inx-22 (Innexin): acts upstream of or within positive effect, IGI with inx-21 PMID:25195067
- inx-8 (Innexin-8): acts upstream of or within positive effect, IGI with inx-9 PMID:25195067
- inx-9 (Innexin): acts upstream of or within positive effect, IGI with inx-8 PMID:25195067
- map-2 (Methionine aminopeptidase 2): acts upstream of or within positive effect, IMP PMID:15474045
- meg-1 (Protein meg-1): involved in, IGI with meg-3, meg-1 PMID:25535836
- meg-3 (uncharacterized protein): involved in, IGI with meg-1, meg-4 PMID:25535836; IGI with meg-4 PMID:25535836
- meg-4 (J domain-containing protein): involved in, IGI with meg-3 PMID:25535836; IGI with meg-1, meg-4 PMID:25535836
- pab-1 (Polyadenylate-binding protein): involved in, IMP PMID:24367695
- riok-1 (Serine/threonine-protein kinase RIO1): involved in, IMP PMID:25688864
